Organism: Mus musculus
Source: miEAA, GO Annotations indirect mature

microRNAs (134):
- mmu-miR-434-3p
- mmu-miR-1897-3p
- mmu-miR-105
- mmu-miR-1943-5p
- mmu-miR-200a-3p
- mmu-miR-142a-3p
- mmu-miR-5127
- mmu-miR-3064-5p
- mmu-miR-20a-5p
- mmu-miR-10b-5p
- mmu-miR-9-5p
- mmu-miR-16-5p
- mmu-miR-152-3p
- mmu-miR-302b-3p
- mmu-miR-124-3p
- mmu-miR-223-3p
- mmu-miR-669b-5p
- mmu-miR-149-5p
- mmu-miR-5101
- mmu-miR-129-1-3p
- mmu-miR-1971
- mmu-miR-362-3p
- mmu-miR-466e-5p
- mmu-miR-466l-5p
- mmu-miR-1195
- mmu-miR-1933-3p
- mmu-miR-425-5p
- mmu-miR-3089-5p
- mmu-miR-297c-5p
- mmu-miR-155-5p
- mmu-miR-34b-5p
- mmu-miR-694
- mmu-miR-466f
- mmu-miR-346-5p
- mmu-miR-141-3p
- mmu-miR-665-3p
- mmu-miR-150-5p
- mmu-miR-200b-3p
- mmu-miR-465c-3p
- mmu-miR-511-5p
- mmu-miR-465b-3p
- mmu-miR-7b-5p
- mmu-miR-876-5p
- mmu-miR-3470b
- mmu-miR-466p-5p
- mmu-miR-129-2-3p
- mmu-miR-295-3p
- mmu-miR-503-5p
- mmu-miR-339-5p
- mmu-let-7b-5p
- mmu-miR-1981-5p
- mmu-miR-148a-3p
- mmu-miR-129-5p
- mmu-miR-148b-3p
- mmu-miR-690
- mmu-miR-343
- mmu-miR-758-3p
- mmu-miR-144-3p
- mmu-miR-302d-3p
- mmu-miR-10a-5p
- mmu-miR-329-3p
- mmu-miR-804
- mmu-miR-19b-3p
- mmu-miR-466i-3p
- mmu-miR-363-5p
- mmu-miR-3102-3p
- mmu-miR-302a-3p
- mmu-miR-24-3p
- mmu-miR-764-3p
- mmu-miR-701-5p
- mmu-miR-706
- mmu-miR-466a-5p
- mmu-miR-301b-3p
- mmu-miR-3071-5p
- mmu-miR-1896
- mmu-miR-362-5p
- mmu-miR-190a-5p
- mmu-miR-181a-5p
- mmu-miR-692
- mmu-miR-465a-3p
- mmu-miR-3110-5p
- mmu-miR-669c-5p
- mmu-miR-297b-5p
- mmu-miR-1964-5p
- mmu-miR-466d-5p
- mmu-miR-1843b-5p
- mmu-miR-26a-5p
- mmu-miR-33-5p
- mmu-miR-3471
- mmu-miR-466k
- mmu-miR-30e-5p
- mmu-miR-146a-5p
- mmu-miR-17-5p
- mmu-miR-466i-5p
- mmu-miR-541-5p
- mmu-miR-409-3p
- mmu-miR-298-5p
- mmu-miR-3085-3p
- mmu-miR-187-3p
- mmu-miR-712-5p
- mmu-miR-182-5p
- mmu-miR-207
- mmu-miR-136-5p
- mmu-miR-3473c
- mmu-miR-466b-5p
- mmu-miR-133a-3p
- mmu-miR-466o-5p
- mmu-miR-33-3p
- mmu-miR-683
- mmu-miR-3087-3p
- mmu-miR-106a-5p
- mmu-miR-3103-3p
- mmu-miR-451a
- mmu-miR-1952
- mmu-miR-1187
- mmu-miR-135a-5p
- mmu-miR-3098-3p
- mmu-miR-291a-3p
- mmu-miR-709
- mmu-miR-669o-5p
- mmu-miR-5125
- mmu-miR-1192
- mmu-miR-15a-5p
- mmu-miR-297a-5p
- mmu-miR-495-3p
- mmu-miR-1960
- mmu-miR-324-3p
- mmu-miR-1199-5p
- mmu-miR-294-3p
- mmu-miR-340-5p
- mmu-miR-664-3p
- mmu-miR-466c-5p
- mmu-miR-684
- mmu-miR-146b-5p

microRNA set: adenylate cyclase-activating G protein-coupled receptor signaling pathway (GO:0007189)
